Transcription factor: POGK (pogo transposable element derived with KRAB domain)
Species: Homo sapiens
Database: ChEA3 tissue library, all tissues
Content: genes co-expressed with the factor in samples of this tissue

Co-expressed genes (300):
HDGF, MAT2A, DHX9, MCMBP, GTF2I, HNRNPU, BLTP2, PANK3, CAPRIN1, EDC4, FAM168B, NSD1, OGFOD1P1, CHD4, PIP5K1A, EIF4G2, PRKDC, NUS1, SF3B3, NUP205, SRSF1, RBM12, PTPN11, HUWE1, PRPF8,
PAQR4, NUFIP2, PRRC2B, ILF3, RBM15B, EIF4G1, CTDSP2, WASH5P, GCN1, LMNB1, TOMM20, LARP1, TOPBP1, EIF4B, EIF3B, LRRC7, BRD2, RBM15, FBXW11, ZNF664, TSSK5P, TRRAP, SMG5, INCENP, TCF20,
DIDO1, RAD23B, CLTC, HNRNPL, IPO7, DYNC1H1, SMARCD1, SLC38A1, LRPPRC, FKBP4, ZNF740, HNRNPUL1, HNRNPK, CCAR2, SNRNP200, TMPO, NSD2, KCNA3, MCM4, CPSF7, PRRC2A, U2AF2, JRK, ARHGAP35, TASOR2,
LRFN2, MCM3AP, CANX, SFPQ, CNOT1, AHCTF1, ICE1, EIF4H, OR7E111P, GTF3C4, XPOT, RAI1, HTT, KPNB1, KCNB1, AFF4, ADAR, RPL13P4, DDB1, SSRP1, GS1-388B5.1, OR7E46P, TAF5L, LMNB2, PI4KB,
HEATR1, OR7E21P, ALOX12P1, SLC7A1, RFWD3, XPO1, TANC2, OR7E23P, KHSRP, OR11G1P, NUCKS1, OR4A4P, OR4A19P, TRA2B, LRFN4, TNPO2, SETSIP, RP11-719L21.1, RP11-216N14.7, NSUN2, OR2AD1P, OR4A47, FAM47C, LRRC59, RP11-205M3.1,
EEF2, MYBBP1A, IGSF3, CTC-559E9.12, APH1A, OR7E18P, STIP1, USP5, YBX1, ACAP2, OR7E158P, ZBTB12, PDLIM1P1, PRPF19, SMARCA4, UBE3C, OR7E31P, NONO, VDAC1P3, URB1, NPM1P14, ZNF512B, OR2W5, UBP1, OR7E43P,
SERBP1, CHD3, CKAP5, SEC16A, FOXK2, FUBP3, MBTPS1, PES1, MKI67, ATMIN, DHX9P1, NUP210, RCC2, UBQLN1, AZIN1, TRIO, PPP1R8, CCDC85C, MTA2, UBTF, XPO5, OR7E106P, SP1, EIF2S2P5, GTF3C1,
ANKRD52, PIK3R4, OR1N2, SMG7, CSDE1, ACTG1, TRAF4, BAZ1B, ZNF609, PTBP1, WDR82, SACS, RRP1B, GANAB, MTMR4, GPR107, POLR2B, ATXN7L3, IARS2, SREBF2, RNF40, NOP9, HS2ST1, TPR, NPY4R,
LANCL1, MIEF1, KDM5C, PLCG1, MTCL2, GPR135, CAD, RNF169, FRS2, TOMM40L, URB2, DIP2B, ZDHHC5, CAND1, DDX17, WDR5, SLC7A5, SETDB1, EIF2S2P2, FAF2, CAMSAP2, UBR4, VDAC1P2, SYNCRIP, BCOR,
CCT3, ARHGAP11A, SCRN1, MTOR, DDX11, CCT2, CREBZF, PODXL2, HASPIN, NACC1, ABCA3, OR7E47P, FOXM1, VPS4A, DHX37, PDCD11, ARPP19, CNTF, ANAPC1, ENSA, TNPO1, PATZ1, ZNF263, KCNK1, PURB,
CHERP, CENPB, ARF3, TFAP2A, MED13L, KIF5B, PARP1, AP2B1, UBQLN4, CBX3, GNB1, SPTAN1, ASXL1, MCM2, SOCS4, PLK2, OR7E109P, PZP, OR7E24, CDC42BPA, NEMF, HCFC1, CLPTM1L, ETF1, UHMK1,
TCF3, PPP5C, CCDC150P1, HNRNPUL2, VXN, CERS2, NOLC1, NUP153, TP53BP2, PPP1R15B, FAM124B, AC024560.3, SMAD6, AKT1, RASD2, LRRC14, SMG8, CDC42BPB, TWNK, SRCAP, TBC1D9B, UBA1, ZBTB5, MPRIP, MATCAP1
